otosclerosis
Mus musculus, Mouse Genome Informatics, Mammalian Phenotype annotations of single-gene genotypes

formation of spongy bone in the bony labyrinth of the ear, especially adjacent to the footplate of the stapes; it may cause bony ankylosis of the stapes, resulting in conductive hearing loss; cochlear otosclerosis results in sensorineural hearing loss

Identifier: MP:0004897
Parent terms: is a abnormal bony labyrinth

Genes whose perturbation gives this phenotype (3):
- S1pr2 (sphingosine-1-phosphate receptor 2): S1pr2<tm1Ajml>/S1pr2<tm1Ajml> PMID:16945494
- Tnfrsf11b (tumor necrosis factor receptor superfamily, member 11b (osteoprotegerin)): Tnfrsf11b<tm1Khs>/Tnfrsf11b<tm1Khs> PMID:16467704
- Chd7 (chromodomain helicase DNA binding protein 7): Chd7<Looper>/Chd7<+> PMID:24840056
